# protein phosphorylation

Organism: Candidozyma auris
Source: Gene Ontology annotations
Aspect: biological process
Evidence codes: IEA electronic annotation

The process of introducing a phosphate group on to a protein.

Genes annotated directly: acts upstream of or within, IEA (194):
B9J08_000028, B9J08_000103, B9J08_000171, B9J08_000285, B9J08_000288, B9J08_000290, B9J08_000291, B9J08_000340, B9J08_000432, B9J08_000458, B9J08_000508, B9J08_000524, B9J08_000549, B9J08_000552, B9J08_000596, B9J08_000729, B9J08_000735, B9J08_000753, B9J08_000822, B9J08_000881, B9J08_001131, B9J08_001348, B9J08_001493, B9J08_001611, B9J08_001619,
B9J08_001726, B9J08_001824, B9J08_001911, B9J08_002053, B9J08_002060, B9J08_002445, B9J08_002487, B9J08_002496, B9J08_002497, B9J08_002544, B9J08_002611, B9J08_002634, B9J08_002792, B9J08_002829, B9J08_002896, B9J08_002940, B9J08_002945, B9J08_002977, B9J08_002993, B9J08_003132, B9J08_003281, B9J08_003355, B9J08_003356, B9J08_003376, B9J08_003424,
B9J08_003441, B9J08_003604, B9J08_003726, B9J08_003732, B9J08_003735, B9J08_003736, B9J08_003792, B9J08_003822, B9J08_003920, B9J08_004028, B9J08_004029, B9J08_004116, B9J08_004142, B9J08_004336, B9J08_004340, B9J08_004369, B9J08_004406, B9J08_004522, B9J08_004639, B9J08_004652, B9J08_004675, B9J08_004785, B9J08_004923, B9J08_004977, B9J08_005003,
B9J08_005073, B9J08_005216, B9J08_005249, B9J08_005280, B9J08_005330, B9J08_005331, B9J08_005381, B9J08_005396, B9J08_005412, B9J08_005433, B9J08_005567, CJI97_000035, CJI97_000108, CJI97_000173, CJI97_000286, CJI97_000289, CJI97_000291, CJI97_000292, CJI97_000340, CJI97_000432, CJI97_000458, CJI97_000509, CJI97_000526, CJI97_000551, CJI97_000554,
CJI97_000598, CJI97_000730, CJI97_000736, CJI97_000754, CJI97_000840, CJI97_000899, CJI97_001003, CJI97_001111, CJI97_001200, CJI97_001256, CJI97_001475, CJI97_001548, CJI97_001691, CJI97_001699, CJI97_001989, CJI97_002030, CJI97_002040, CJI97_002041, CJI97_002089, CJI97_002244, CJI97_002251, CJI97_002387, CJI97_002485, CJI97_002572, CJI97_002636,
CJI97_002665, CJI97_002687, CJI97_002734, CJI97_002843, CJI97_002847, CJI97_002884, CJI97_002905, CJI97_002952, CJI97_002964, CJI97_002970, CJI97_002999, CJI97_003013, CJI97_003018, CJI97_003048, CJI97_003064, CJI97_003204, CJI97_003356, CJI97_003430, CJI97_003431, CJI97_003451, CJI97_003499, CJI97_003515, CJI97_003527, CJI97_003677, CJI97_003800,
CJI97_003806, CJI97_003809, CJI97_003810, CJI97_003864, CJI97_003895, CJI97_003902, CJI97_003994, CJI97_003995, CJI97_003996, CJI97_004101, CJI97_004179, CJI97_004205, CJI97_004399, CJI97_004403, CJI97_004432, CJI97_004667, CJI97_004777, CJI97_004800, CJI97_004813, CJI97_004930, CJI97_004971, CJI97_005007, CJI97_005060, CJI97_005086, CJI97_005096,
CJI97_005158, CJI97_005298, CJI97_005331, CJI97_005364, CJI97_005413, CJI97_005414, CJI97_005464, CJI97_005479, CJI97_005495, CJI97_005516, CJI97_005617, CJI97_005632, CJI97_005640, CJI97_005641, ELM1, MKC1, RAD53, TPK1, TPK2

Identifier: GO:0006468
Synonyms: protein amino acid phosphorylation
Parent terms: is a phosphorylation; is a protein modification process
Child terms with annotated genes: regulation of translational initiation by eIF2 alpha phosphorylation (1)
